# GOBP_INTRACELLULAR_TRANSPORT

Organism: Mus musculus
Source: MSigDB 2026.2.Mm, GO biological process

intracellular transport

Members (1429):
1700009N14Rik, 1700017N19Rik, 5730455P16Rik, Aaas, Abca1, Abca12, Abca2, Abcb10, Abcd1, Abcd2, Abcd3, Abcd4, Abcg1, Abra, Acap2, Acbd3, Acd, Actn2, Actn4, Actr10, Actr1a, Actr1b, Actr2, Adar, Adipoq,
Agap2, Agap3, Agbl4, Agk, Agt, Agtpbp1, Agtr2, Ahctf1, Ahcyl1, Aifm1, Akap1, Akap13, Akap5, Akap8l, Akirin2, Akt1, Aktip, Aldh7a1, Alkbh5, Alms1, Als2, Als2cl, Alyref, Alyref2, Alyreffm1,
Alyreffm10, Alyreffm3, Angpt1, Ank1, Ank3, Ankfy1, Ankle1, Ankrd27, Ankrd50, Ankrd54, Anp32a, Anp32b, Anxa2, Anxa8, Ap1ar, Ap1b1, Ap1g1, Ap1g2, Ap1m1, Ap1m2, Ap1s1, Ap1s2, Ap1s3, Ap2a1, Ap2a2,
Ap2b1, Ap2m1, Ap2s1, Ap3b1, Ap3b2, Ap3d1, Ap3m1, Ap3m2, Ap3s1, Ap3s2, Ap4b1, Ap4e1, Ap4m1, Ap4s1, Ap5b1, Ap5m1, Ap5s1, Ap5z1, Apba1, Apod, App, Appbp2, Appl1, Appl2, Arcn1,
Arf1, Arf2, Arf3, Arf4, Arf5, Arf6, Arfip1, Arfip2, Arfrp1, Arhgap1, Arhgap21, Arhgap44, Arhgap8, Arl1, Arl11, Arl14, Arl3, Arl4a, Arl4c, Arl4d, Arl5a, Arl5b, Arl5c, Arl6, Arl8a,
Arl8b, Armc10, Armcx1, Armcx2, Armcx3, Armcx6, Armh3, Arrb1, Arv1, Asph, Aspscr1, Ate1, Atf2, Atg14, Atg16l1, Atg5, Atp13a2, Atp2a1, Atp2a2, Atp2a3, Atp6ap1, Atp6v0d1, Atp6v0d2, Atp9a, Atxn1,
AU015836, Axin1, B3gat3, Bag3, Baiap3, Bard1, Bbs1, Bbs12, Bcap29, Bcap31, Bcl2l1, Bcl3, Bcr, Becn1, Becn2, Bet1, Bet1l, Bicd1, Bicd2, Bicdl1, Bicdl2, Bin1, Bloc1s1, Bloc1s2, Bloc1s3,
Bloc1s4, Bloc1s5, Bloc1s6, Bltp1, Bltp3b, Bmal1, Bmp4, Borcs5, Borcs6, Borcs7, Borcs8, Brca1, Bsn, Btbd8, Bud23, C2cd5, C9orf72, Cabp1, Calr, Caly, Camk1, Camk4, Camsap3, Casc3, Ccdc186,
Ccdc22, Ccdc88a, Ccdc88b, Ccdc88c, Ccdc91, Ccdc93, Cchcr1, Ccs, Ccz1, Cd24a, Cd36, Cd63, Cd74, Cd81, Cdan1, Cdc42, Cdc42bpa, Cdh1, Cdk1, Cdk5, Cdkn1a, Cdkn1b, Cdkn2a, Cdx2, Cep120,
Cep131, Cep290, Cert1, Cfl1, Chchd4, Chm, Chml, Chmp1a, Chmp1b, Chmp1b2, Chmp2a, Chmp2b, Chmp3, Chmp4b, Chmp4c, Chmp5, Chmp6, Chmp7, Chp1, Chp2, Chrm1, Chtop, Cideb, Cilk1, Cited1,
Clec16a, Clip1, Clip3, Clmn, Cln3, Cln5, Clta, Cltb, Cltc, Clu, Cluap1, Cmtm6, Cnih2, Cnih4, Cog3, Cog7, Col6a1, Commd1, Copa, Copb1, Copb2, Copg1, Copg2, Copz1, Copz2,
Coro1a, Coro1c, Coro7, Cpsf6, Cpt1b, Cpt2, Cracr2a, Creb3l2, Creld2, Cry2, Cryaa, Cryab, Crym, Cse1l, Csprs, Ctdspl2, Ctsd, Cttn, Cul3, Cwh43, Dab2, Daw1, Dbn1, Dctn1, Dctn2,
Ddx19a, Ddx25, Ddx39a, Ddx39b, Ddx5, Ddx56, Dennd10, Dennd1a, Dennd1b, Dennd1c, Dennd2a, Dennd3, Dennd5a, Desi1, Dhx9, Diaph3, Dlg2, Dmap1, Dmxl1, Dmxl2, Dnajc13, Dnajc15, Dnajc19, Dnajc27, Dnlz,
Dnm1l, Dock7, Dop1a, Dop1b, Dpy30, Drd1, Dst, Dtnbp1, Dtx3l, Dync1h1, Dync1i1, Dync1i2, Dync1li1, Dync2h1, Dync2i1, Dync2i2, Dync2li1, Dynll1, Dynlt2b, Dyrk1a, E2f3, Ect2, Efcab7, Egr2, Ehbp1,
Ehbp1l1, Ehd1, Ehd2, Ehd3, Ehd4, Ei24, Eif4a3, Eif4a3l1, Eif4a3l2, Eif4e, Eif4enif1, Eif6, Eipr1, Elavl1, Emd, Emp2, Entr1, Eny2, Ep300, Epg5, Epm2a, Eps15, Eps15l1, Erc1, Ergic1,
Ergic2, Ergic3, Erp29, Evi5, Exoc6, Exoc6b, Exph5, Ezr, F8a, Fabp3, Fam170a, Fam53a, Fam53b, Fam53c, Fam76b, Fam91a1, Fbxo22, Fcgr2b, Fchsd1, Fermt1, Fez1, Fgf9, Fhip1b, Fhod1, Flna,
Flot2, Flvcr1, Fmn2, Fmr1, Fnbp1l, Frat1, Frat2, Fuz, Fyco1, Fyttd1, Gak, Gas1, Gas6, Gbf1, Gbp4, Gcc2, Gckr, Gdi1, Gfap, Gfer, Gga1, Gga2, Gga3, Gle1, Gli3,
Glp1r, Gltp, Gm45799, Gm49336, Gm4984, Gnptab, Golga2, Golt1a, Golt1b, Gosr1, Gper1, Gpihbp1, Gpn1, Gpn3, Gprasp1, Gramd1a, Gramd1b, Gramd1c, Grik2, Grip1, Grip2, Gripap1, Grk2, Grk3, Grn,
Grpel1, Grpel2, Gsk3b, Hap1, Hcls1, Hdac3, Hdac6, Heatr3, Heatr5a, Heatr5b, Hgs, Hgsnat, Hhex, Hif1a, Hikeshi, Hm629797, Hnf4a, Hnrnpa1, Hnrnpa2b1, Hnrnpu, Hook1, Hook2, Hook3, Hps1, Hrc,
Hsbp1, Hsp90aa1, Hsp90ab1, Hspa12a, Hspa1a, Hspa4, Hspa5, Hspa8, Hspa9, Hspb1, Hspd1, Htt, Hyal2, Hyou1, Ice1, Ier3, Ier3ip1, Ifi27, Ifng, Ift122, Ift140, Ift172, Ift20, Ift22, Ift25,
Ift27, Ift43, Ift46, Ift52, Ift56, Ift57, Ift70a1, Ift70a2, Ift70b, Ift74, Ift80, Ift81, Ift88, Igf2r, Ighm, Igtp, Il33, Il6, Ing1, Inpp4b, Inpp5f, Insig1, Insig2, Intu, Ipo11,
Ipo13, Ipo4, Ipo5, Ipo7, Ipo8, Ipo9, Irgm1, Irgm2, Itgb1, Itsn1, Itsn2, Iws1, Jak2, Jup, Kat5, Kcmf1, Kcnip3, Kcnq2, Kcnq3, Khdrbs1, Kif12, Kif13a, Kif13b, Kif14, Kif15,
Kif16b, Kif17, Kif18a, Kif18b, Kif19a, Kif19b, Kif1a, Kif1b, Kif1c, Kif20a, Kif20b, Kif21a, Kif21b, Kif22, Kif23, Kif27, Kif28, Kif2a, Kif2b, Kif2c, Kif3a, Kif3b, Kif3c, Kif5a, Kif5b,
Kif5c, Kif6, Kif7, Kif9, Kifap3, Kifbp, Kifc1, Kifc2, Kifc5b, Klc1, Klc2, Klc3, Klc4, Klhl12, Klhl20, Kpna1, Kpna2, Kpna3, Kpna4, Kpna6, Kpna7, Kpnb1, Kxd1, Lamp1, Lamp2,
Lamtor1, Laptm4b, Laptm5, Large1, Lca5, Lca5l, Lcp1, Ldlr, Ldlrap1, Lep, Leprot, Leprotl1, Lhcgr, Lipa, Lman1, Lman1l, Lman2, Lman2l, Lmf1, Lmna, Lmnb1, Lmnb2, Lmtk2, Lonp2, Lrba,
Lrp1, Lrp2, Lrp6, Lrrc7, Lrrk2, Lsg1, Ltv1, Lypla1, Lyset, Lyst, Lzts2, M6pr, Madd, Magel2, Magoh, Magohb, Mak, Malt1, Mamdc4, Map1a, Map1b, Map2, Map2k1, Map2k2, Map6,
Map6d1, Mapk1, Mapk14, Mapk15, Mapk3, Mapk8, Mapk8ip3, Mapt, Marcks, Mavs, Mbtps1, Mbtps2, Mcm3ap, Mcoln1, Mdfic, Mdm2, Mecp2, Med1, Mettl14, Mettl3, Mfsd1, Mfsd8, Mgarp, Mgrn1, Mia2,
Mia3, Micall1, Micall2, Mlc1, Mllt6, Mlph, Mlx, Mlxip, Mmp12, Mon1a, Mon1b, Mon2, Mpc1, Mpc2, Mpdz, Mppe1, Mreg, Mrln, Msn, Mtch1, Mtch2, Mtm1, Mtmr2, Mtmr4, Mtx2,
Mvb12a, Myh10, Mylk2, Myo10, Myo19, Myo1c, Myo1d, Myo5a, Myo5b, Myo7a, Myrip, Napa, Napb, Napg, Nbr1, Ncbp1, Ncbp2, Ncbp3, Ncoa4, Ndc1, Nde1, Ndel1, Ndfip1, Ndfip2, Ndp,
Ndrg4, Ndufa13, Nedd4, Nefh, Nefl, Nefm, Nemf, Neto1, Neurod1, Nf1, Nf2, Nfatc3, Nfkbia, Ngfr, Nherf1, Nmd3, Nme7, Nolc1, Nop9, Nos3, Notch1, Npc1, Npc2, Npm1, Nptx1,
Nr4a1, Nrbp1, Nrde2, Nsf, Nsg1, Nsun2, Ntn1, Nudc, Numa1, Nup107, Nup133, Nup153, Nup155, Nup160, Nup188, Nup205, Nup210, Nup214, Nup35, Nup37, Nup42, Nup43, Nup50, Nup54, Nup62,
Nup62cl, Nup85, Nup88, Nup93, Nup98, Nus1, Nutf2, Nxf1, Nxf2, Nxf3, Nxf7, Nxt1, Nxt2, Oaz1, Oaz2, Oaz3, Oca2, Osbp, Osbpl1a, Osbpl2, Pabpn1, Pafah1b1, Pam16, Park7, Pax6,
Pcdhga3, Pcid2, Pck1, Pcm1, Pcnt, Pcsk9, Pdcd10, Pdcd6, Pdcd6ip, Pef1, Peg12, Pex1, Pex10, Pex12, Pex13, Pex14, Pex16, Pex19, Pex2, Pex26, Pex3, Pex39, Pex5, Pex5l, Pex6,
Pex7, Pgap1, Phax, Phb2, Pheta1, Pheta2, Phip, Picalm, Pick1, Pik3c3, Pik3r1, Pik3r2, Pik3r4, Pikfyve, Pink1, Pip4k2a, Pkd1, Pkia, Pkig, Pla2g3, Pla2g4e, Plekha8, Plekhf1, Plekhf2, Plekhm1,
Plekhm2, Plk3, Pln, Pml, Pola2, Poldip3, Pom121, Pom121l2, Popdc1, Ppfia2, Ppm1a, Ppp1cc, Ppp1r12a, Ppp3ca, Ppp3r1, Preb, Prepl, Prickle1, Prkaca, Prkcd, Prkcq, Prkcz, Prkd1, Prkn, Prpf4b,
Prr5l, Psap, Psen1, Ptgs2, Ptk2, Ptpn1, Ptpn11, Ptpn14, Ptpn22, Ptpn23, Ptpn5, Pttg1ip, Pttg1ip2, Pura, Rab10, Rab11a, Rab11b, Rab11fip3, Rab11fip4, Rab12, Rab13, Rab14, Rab17, Rab18, Rab19,
Rab1a, Rab1b, Rab20, Rab21, Rab22a, Rab23, Rab24, Rab27b, Rab28, Rab29, Rab2a, Rab31, Rab32, Rab34, Rab35, Rab38, Rab43, Rab4b, Rab5a, Rab5b, Rab5c, Rab6a, Rab6b, Rab7, Rab7b,
Rab8a, Rab8b, Rab9, Rab9b, Rabgef1, Rabggta, Rabl2, Rabl3, Rae1, Ramp1, Ramp2, Ramp3, Ran, Ranbp1, Ranbp17, Ranbp2, Ranbp3, Ranbp3l, Ranbp6, Rangap1, Rangrf, Rapgef3, Rasgrp1, Rasl2-9, Rbm10,
Rbm15b, Rbm22, Rbm33, Rbm4, Rbm8a, Rbsn, Rcsd1, Rdx, Reep1, Reep2, Reep6, Relch, Reps1, Reps2, Rffl, Rftn1, Rgp1, Rgs14, Rhob, Rhobtb3, Rhot1, Rhot2, Ric1, Rilp, Rilpl1,
Rilpl2, Rims1, Rims2, Rint1, Riok2, Ripor1, Rita1, Rnf115, Rnf126, Rnf139, Romo1, Rpain, Rpgr, Rph3a, Rph3al, Rps15, Rsrc1, Rtn2, Rufy1, Rufy3, Rufy4, Samm50, Sar1a, Sar1b, Sarnp,
Scamp3, Scap, Scarb2, Scfd1, Scfd2, Scg5, Scp2, Scrib, Scyl2, Sdad1, Sec13, Sec16a, Sec16b, Sec22a, Sec22b, Sec22c, Sec23a, Sec23b, Sec24a, Sec24b, Sec24c, Sec24d, Sec31a, Sec31b, Sec61a1,
Sec61a2, Sec61b, Sec61g, Sec62, Sec63, Seh1l, Selenos, Sem1, Septin8, Septin9, Serac1, Setd2, Sfn, Sfpq, Sfxn1, Sfxn2, Sfxn3, Sfxn4, Sfxn5, Sgpp1, Sgsm2, Sgsm3, Sh3glb1, Sh3tc2, Shh,
Shisa5, Sirt6, Sirt7, Six2, Six3, Slc17a9, Slc25a10, Slc25a15, Slc25a2, Slc25a20, Slc25a24, Slc25a29, Slc25a38, Slc25a39, Slc25a40, Slc25a46, Slc30a2, Slc30a3, Slc30a4, Slc30a6, Slc45a1, Slc66a2, Slit1, Slu7, Smo,
Smurf1, Snap23, Snap25, Snapin, Snf8, Snord60, Snupn, Snx1, Snx10, Snx11, Snx12, Snx13, Snx16, Snx17, Snx18, Snx2, Snx27, Snx3, Snx30, Snx31, Snx32, Snx33, Snx4, Snx5, Snx6,
Snx7, Snx8, Snx9, Sod1, Sorcs2, Sorl1, Sort1, Sp100, Spag17, Spag5, Spag9, Spast, Spg11, Spg7, Spire1, Spire2, Sprn, Sptbn5, Sqstm1, Src, Srp14, Srp54a, Srp54c, Srpra, Srsf10,
Srsf3, Ssb, Ssna1, Ssx2ip, Stam, Star, Stard4, Stat3, Stau1, Stau2, Stbd1, Steep1, Stk11, Stk3, Stk4, Strada, Stradb, Strit1, Stx11, Stx12, Stx16, Stx17, Stx18, Stx19, Stx1a,
Stx1b, Stx2, Stx3, Stx4a, Stx5a, Stx6, Stx7, Stx8, Stxbp1, Stxbp2, Stxbp3, Sumo1, Sun1, Sun2, Surf4, Sybu, Syk, Syndig1, Syne1, Syne2, Syne3, Sys1, Syt4, Syt7, Sytl1,
Sytl2, Sytl3, Sytl4, Sytl5, Tacc1, Tacc2, Tacc3, Tamalin, Tanc2, Tap1, Tap2, Tardbp, Tbc1d10a, Tbc1d10b, Tbc1d10c, Tbc1d13, Tbc1d14, Tbc1d17, Tbc1d20, Tbc1d23, Tbc1d5, Tbk1, Tek, Tenm1, Terf2,
Tert, Tex261, Tfg, Tg, Tgfb1, Tgfbrap1, Tgs1, Thoc1, Thoc2, Thoc2l, Thoc3, Thoc5, Thoc6, Thoc7, Timm10, Timm13, Timm17a, Timm17b, Timm21, Timm22, Timm23, Timm29, Timm44, Timm50, Timm8a1,
Timm9, Tlk1, Tmcc1, Tmco6, Tmed1, Tmed10, Tmed11, Tmed2, Tmed3, Tmed4, Tmed5, Tmed6, Tmed7, Tmed9, Tmem106b, Tmem108, Tmem14c, Tmem201, Tmem230, Tmem30a, Tmem30b, Tmem41b, Tmem50a, Tmem50b, Tmem53,
Tmem87a, Tmem87b, Tmem94, Tmem97, Tmf1, Tnfrsf1a, Tnnc1, Tnnt2, Tnpo1, Tnpo2, Tnpo3, Tom1, Tomm20, Tomm20l, Tomm22, Tomm34, Tomm40, Tomm40l, Tomm7, Tomm70a, Tpcn2, Tpr, Traf3ip1, Traf3ip2, Trak1,
Trak2, Tram1, Tram1l1, Tram2, Trappc1, Trappc10, Trappc11, Trappc12, Trappc13, Trappc2, Trappc2l, Trappc3, Trappc3l, Trappc4, Trappc5, Trappc6a, Trappc6b, Trappc8, Trappc9, Trarg1, Trim23, Trim27, Trim28, Trim37, Trim46,
Trim58, Trip11, Trmt10b, Trp53, Tsc2, Tsg101, Tspo2, Ttc21a, Ttc21b, Tub, Tuba1a, Tulp3, Txn1, Txnip, Uaca, Ubb, Ube2i, Ube2o, Ubr4, Ubr5, Ubxn6, Uchl1, Ucp1, Ucp2, Ucp3,
Ufm1, Uhmk1, Umod, Unc93b1, Use1, Uso1, Usp7, Usp9x, Vamp2, Vamp3, Vamp4, Vapa, Vapb, Vcp, Vdac1, Vdac2, Vdac3, Vipas39, Vps11, Vps13b, Vps16, Vps18, Vps25, Vps26a, Vps26b,
Vps26c, Vps28, Vps29, Vps33a, Vps33b, Vps35, Vps35l, Vps36, Vps37a, Vps37b, Vps37c, Vps37d, Vps39, Vps41, Vps45, Vps4a, Vps4b, Vps50, Vps51, Vps52, Vps53, Vps54, Vps8, Vta1, Vti1a,
Vti1b, Was, Wasf1, Washc1, Washc2, Washc3, Washc4, Washc5, Wasl, Wdpcp, Wdr11, Wdr19, Wdr35, Wdr72, Wdr81, Wdr91, Whamm, Wipf1, Wipf3, Wipi1, Wls, Wnk1, Xbp1, Xpo1, Xpo4,
Xpo5, Xpo6, Xpo7, Xpot, Yif1a, Yif1b, Yipf4, Yipf5, Yipf6, Yipf7, Ykt6, Ythdc1, Ywhab, Ywhae, Ywhah, Zc3h11a, Zc3h12a, Zdhhc12, Zdhhc19, Zdhhc2, Zfand1, Zfand2b, Zfp384, Zfyve16, Zfyve9,
Zic1, Zmpste24, Zpr1, Zw10

Exact source: GO:0046907
